Organism: Homo sapiens
Source: Harmonizome dataset COMPARTMENTS Experimental Protein Localization Evidence Scores
Set type: cellular component
Association: protein-cellular component associations by integrating evidence from experimental studies
Measurement: association by data aggregation

Genes (190):
TMPO, TPR, LMNB1, EMD, PCM1, RNF6, NUP153, PALB2, RAB29, SUN2, BKGD, TOR1AIP1, PCSK7, SYNE2, NUP35, SENP1, NLRP10, DHRS4, SLC2A13, TOR1A, KIAA0930, RPS6KA2, ZNF487, ZNF484, SDCBP,
ZBTB41, SLC16A3, LCORL, PROCA1, RNF5, TCHHL1, LBR, CORO1C, GPR183, GTPBP4, SLC39A10, RETREG3, FAM169A, NOPCHAP1, TRIB3, POFUT4, ANKRD45, DHX37, CAPG, ERC1, CCDC34, TBC1D22B, COPZ1, LEMD2, CMSS1,
DGKH, CSKMT, CENPT, NDUFB4, TNKS, FZR1, SAMD15, PGRMC2, STPG1, EOGT, RECQL5, CDS1, CCDC125, CREB3L4, TSPO, ARHGAP10, ZNF124, BMPR1B, ZNF521, CADM4, ZMYM2, BCO2, CYB5D2, PRPF38A, SNUPN,
INTS14, RB1CC1, MIB1, EIF2B4, ZNF749, ZBTB4, NEK1, POM121C, NUP50, TXNDC9, THAP7, ATE1, ZNF329, DNAJC2, SUMO1, RBMX2, ULBP3, DAO, CRAT, TMEM97, TENT4A, ARFGAP1, RNF157, KPNB1, TET1,
RFX7, UGT8, TMEM205, AHCTF1, MRPS14, MRPS15, HSD17B1, WDR3, KIF3C, RABAC1, C5orf22, MKRN1, CUEDC2, CERS2, TRAPPC11, AAAS, SYNE1, TBC1D19, CNKSR3, GCH1, METRN, ZC3HC1, NUP155, CCDC77, NSD2,
APEH, MARK3, ZNF213, HFE, FAM76B, DKK1, CCDC71, BRIP1, NHSL3, NUP62, GPN3, EPCAM, EPGN, SLC75A1, C2orf42, PROS1, PHF20, YBX1, AEN, EVI2B, AMPD3, ANXA5, ANXA1, DNAJB9, DNAJB2,
RCC1, ARL6IP6, CEP170, PUM2, TMX4, IL33, HSD17B10, XPO1, BRAP, PSAT1, ABHD18, C2CD2L, ZNF407, CDC14B, IL18BP, CKAP2L, CASC3, ZBTB1, MSTO1, NAV3, KRTAP25-1, SIPA1L3, MRPS23, TMEM109, NANP,
PALM3, KIAA1549, AKIRIN1, ARFGEF2, RAP1GAP2, TNRC18, BLTP3A, STARD13, ARMCX6, CEP70, IPO5, AK9, ANKRD37, MRTO4, BRDT

Gene list: organelle membrane
A membrane that is one of the two lipid bilayers of an organelle envelope or the outermost membrane of single membrane bound organelle. (Gene Ontology, GO_0031090)
